Organism: Homo sapiens
Source: ChEA3 tissue library, heart
Content: genes co-expressed with the factor in samples of this tissue

Co-expressed genes (300):
ZNF17, FBXL3, ZNF248, ZNF37A, ZNF585B, IBTK, FAABTP, TBC1D19, ATP11B, SLC35F5, ITCH, PIK3CA, MORC3, IFIT5, SNX13, STAM2, ZNF572, FNIP1, RELCH, ZNF772, ZNF680, APC, ZFX, ZNF563, ZNF284,
ZFP3, ZC3H12C, MINDY3, PIGN, PIBF1, DOP1A, ZNF615, GAS2, ZNF658, COG3, ZNF41, ZNF454, MKLN1, LNPEP, MLH3, STAG1, RP11-632K20.7, ZBTB41, FBXO34, CCDC102B, RNASEL, ZNF559, ZNF619, ZNF181, SPG11,
FAM76A, ZNF14, ZNF304, NEK10, KATNAL1, UBR1, VCPIP1, CRPPA, SEPSECS, ALS2, ZHX1, FOXN2, HCFC2, NCAM2, WDR47, CCDC7, LMBRD2, GLRB, PDIK1L, KLF12, TRPM7, SCAF11, ZMYM5, LONP2, DENND1B,
BLZF1, HECTD1, NEK1, ZNF487, UBE4A, QTMAN, ARMC8, TSPYL5, NBAS, ARB2A, KIAA0825, ZNF776, ZNF736, SEC22C, ARFGEF2, KLHDC10, ZNF542P, GNPDA2, ARMC2, CD109, SPAG9, PNPLA8, ZNF565, RICTOR, FPGT,
MAP4K3, TBC1D12, NR3C1, ZNF684, AFG1L, ZNF230, KRABD2, BIVM, OXR1, BORCS5, AHNAK, AKAP11, VPS8, TRIM23, SFMBT1, EFCAB7, MFN1, TBC1D32, CHM, GDAP2, TRAPPC8, STXBP3, ZNF224, TUBE1, AKR1E2,
TNNI3K, DYRK3, ZNF333, TCAIM, ZNF354C, MAP3K2, ZNF780B, KCNA4, ZNF527, IKZF2, ZNF75D, PAG1, TEFM, EXOC1, RNF13, MFAP3, ZYG11B, CLN5, BTBD8, TSTD2, CNEP1R1, EXOC6B, LYSMD3, LTN1, ZDHHC17,
SECISBP2L, MIA2, ARL14EP, ZFYVE16, RASAL2, EFCAB13, SOS2, SLC33A1, SETX, TBC1D23, APPBP2, LIN7A, INPP4B, PALS1, MSANTD4, FBXO3, EXOC8, DNAJC3, POLK, GORAB, PARD3B, PTPDC1, ZNF394, PIK3R4, ATE1,
ZNF562, FAM120C, DNAAF9, KCTD18, PDE12, MTMR9, DLC1, ZNF577, ZNF98, ATXN1, NBN, ASTE1, ZBTB6, OPA1, DYRK1A, ZCCHC4, FAM185A, ABCD3, STX7, KRIT1, MIA3, PSD3, ZNF429, RBL2, RNF19A,
ZNF44, ARHGAP5, ZNF518B, ATF2, GVQW1, FCHO2, ZNF594, SKIC3, ABCA11P, ZNF570, ZNF543, DDX60L, ZNF654, CEP192, LNPK, GK5, PEX13, EFCAB6, LPP, LATS1, ZNF12, SWT1, SLC25A46, FASTKD2, GZF1,
PTCD2, LCLAT1, PEX2, ARFGEF1, WDR44, TAF9B, ENTPD5, ZFP28, SOCS5, NHLRC3, PLEKHF2, ARHGEF33, CAPN7, NLRC3, DDX60, BICRAL, ASXL2, LZIC, MED23, NR2C2, RAB33B, TBCCD1, SAR1B, TMOD2, UBR3,
CRYBG3, ZNF548, GSAP, RABL3, JAK2, ZNF502, RASSF9, CNKSR3, OTULIN, SPIRE1, FAM114A2, NCOA2, ZMYM6, ZNF805, ANK2, PTPN20, PHLDB2, GABRB1, LAMA2, ZNF81, TASOR, DDX6, HECW2, PLD1, ARHGAP12,
PLCB4, MPDZ, PDE10A, HYLS1, CRNKL1, TAPT1, STK3, AP5M1, ITGB8, FAM135A, ZNF546, NCKAP5, ZNF790, NAPEPLD, SRRD, FRMD5, TMEM106B, SYNJ1, ZSCAN26, DNAJC13, TTC21B, ZNF510, NLGN1, TMEM117, RP11-849F2.7

Transcription factor: ZNF132 (zinc finger protein 132)
